# ARFGAP1

Organism: Homo sapiens
Source: miEAA, NPInter mature

microRNAs (25):
- hsa-miR-103a-2-5p
- hsa-miR-1224-3p
- hsa-miR-1306-3p
- hsa-miR-1539
- hsa-miR-1976
- hsa-miR-223-3p
- hsa-miR-224-5p
- hsa-miR-28-3p
- hsa-miR-296-3p
- hsa-miR-29a-5p
- hsa-miR-29b-2-5p
- hsa-miR-300
- hsa-miR-3139
- hsa-miR-3184-3p
- hsa-miR-3202
- hsa-miR-324-3p
- hsa-miR-338-3p
- hsa-miR-361-3p
- hsa-miR-381-3p
- hsa-miR-493-5p
- hsa-miR-520f-3p
- hsa-miR-663b
- hsa-miR-665
- hsa-miR-708-3p
- hsa-miR-93-3p
